# PD-1 signaling

Organism: Homo sapiens
Source: Enrichr library BioPlanet 2019
Set type: genes taking part in a curated pathway
Resource: https://tripod.nih.gov/bioplanet/

Genes (31):
- CD247 (CD247 molecule)
- CD274 (CD274 molecule)
- CD3D (CD3 delta subunit of T-cell receptor complex)
- CD3E (CD3 epsilon subunit of T-cell receptor complex)
- CD3G (CD3 gamma subunit of T-cell receptor complex)
- CD4 (CD4 molecule)
- CSK (C-terminal Src kinase)
- HLA-DPA1 (major histocompatibility complex, class II, DP alpha 1)
- HLA-DPB1 (major histocompatibility complex, class II, DP beta 1)
- HLA-DQA1 (major histocompatibility complex, class II, DQ alpha 1)
- HLA-DQA2 (major histocompatibility complex, class II, DQ alpha 2)
- HLA-DQB1 (major histocompatibility complex, class II, DQ beta 1)
- HLA-DQB2 (major histocompatibility complex, class II, DQ beta 2)
- HLA-DRA (major histocompatibility complex, class II, DR alpha)
- HLA-DRB1 (major histocompatibility complex, class II, DR beta 1)
- HLA-DRB3 (major histocompatibility complex, class II, DR beta 3)
- HLA-DRB4 (major histocompatibility complex, class II, DR beta 4)
- HLA-DRB5 (major histocompatibility complex, class II, DR beta 5)
- LCK (LCK proto-oncogene, Src family tyrosine kinase)
- PAG1 (phosphoprotein membrane anchor with glycosphingolipid microdomains 1)
- PDCD1 (programmed cell death 1)
- PDCD1LG2 (programmed cell death 1 ligand 2)
- PTPN11 (protein tyrosine phosphatase non-receptor type 11)
- PTPN6 (protein tyrosine phosphatase non-receptor type 6)
- PTPRC (protein tyrosine phosphatase receptor type C)
- TRAC (T cell receptor alpha constant)
- TRAV19 (T cell receptor alpha variable 19)
- TRAV8-4 (T cell receptor alpha variable 8-4)
- TRBC1 (T cell receptor beta constant 1)
- TRBV12-3 (T cell receptor beta variable 12-3)
- ZAP70 (zeta chain of T cell receptor associated protein kinase 70)
